Organism: Homo sapiens
Source: DSigDB
Evidence: Therapeutic Target Database

Inhibitor (4):
CMA1, ELANE, CYP3A4, CTSG

Compound: Delanzomib
